Phenotype: normal RNA level during cellular response to heat
Species: Schizosaccharomyces pombe
Database: PomBase single-locus phenotype annotations
Description: A cell phenotype observed in the vegetative growth phase of the life cycle in which the amount of RNA measured in a cell during a cellular response to heat is normal (i.e. indistinguishable from wild type). Total RNA or a specific RNA may be affected.
Identifier: FYPO:0001487
Synonyms: normal RNA level during cellular response to heat during vegetative growth; normal RNA level during cellular response to high temperature; normal transcript level during cellular response to heat
Parent terms: is a normal RNA level during vegetative growth

Genes whose perturbation gives this phenotype (8):
- opi10 (hikeshi family nuclear import carrier Opi10): opi10delta (deletion, transcript expression level) PMID:24768994
- sty1 (mitogen-activated protein kinase Sty1): sty1delta (deletion, transcript expression level) PMID:15358115
- ntp1 (alpha,alpha-trehalase Ntp1): ntp1-MVP7 (fusion_or_chimera, Not assayed or wild type, transcript expression level) PMID:15164362
- tps1 (alpha,alpha-trehalose-phosphate synthase (UDP-forming)): tps1delta (deletion, Northern assay) PMID:9729425
- vgl1 (vigilin): vgl1delta (deletion, transcript expression level) PMID:20547592
- atf1 (Atf-CREB family transcription factor Atf1): atf1delta (deletion, transcript expression level) PMID:11350071
- cut14 (condensin complex SMC subunit Smc2): cut14-208 (amino_acid_mutation, Not assayed or wild type, transcript expression level) PMID:25847133
- pap1 (DNA-binding transcription factor, oxidative stress-responsive Pap1/Caf3): pap1delta (deletion, transcript expression level) PMID:11350071; pap1delta (deletion, transcript expression level) PMID:15164362; pap1delta (deletion, transcript expression level) PMID:16141205
